# cellularization cleavage furrow invagination front

Organism: Drosophila melanogaster
Source: Gene Ontology annotations
Aspect: cellular component
Evidence codes: IDA direct assay

The base of the cellularization invagination or cleavage furrow most distal to the original multi-nucleate cell or syncytium plasma membrane.

Genes annotated directly (4):
- dunk (disrupted underground network): located in, IDA PMID:27226317
- Graf (GTPase regulator associated with FAK): located in, IDA PMID:33835025
- slam (slow as molasses): located in, IDA PMID:29206227
- sqh (spaghetti squash): located in, IDA PMID:27226317

Identifier: GO:0110071
Parent terms: is a cellular anatomical structure; part of cellularization cleavage furrow
